Organism: Mus musculus
Source: DoRothEA, low-confidence levels D and E
Confidence scale: A (highest, curated) to E (lowest, predicted from motifs or co-expression)

Confidence E, positive mode of regulation (838):
0610030E20Rik, 1700010I14Rik, 1700030K09Rik, 2310011J03Rik, 2310033P09Rik, 2510039O18Rik, 4931414P19Rik, Abcc10, Abcd1, Abhd1, Ablim2, Abracl, Acd, Ackr5, Acot8, Acsf3, Actr1b, Adamts3, Adamts8, Adck5, Adnp2, Adra1a, Ager, AI837181, Akt1s1,
Alkbh4, Alox8, Ambra1, Amdhd2, Ankmy1, Ankrd12, Ankrd54, Ano1, Ap4e1, Ap4m1, Ap5z1, Apba3, Araf, Arap1, Arfgap2, Arfip2, Arfrp1, Arhgap22, Arhgap40, Arhgef18, Arhgef2, Arhgef9, Arid3b, Armc7, Atf6b,
Atg4d, Atp11a, Atp13a1, Atp1a2, Atp2c2, Axdnd1, Axin1, B3gnt7, Bap1, Bbs1, BC024978, BC061212, BC080695, Bcap31, Bcs1l, Bdnf, Best3, Bhmt2, Bicra, Bloc1s6, Bola1, Borcs6, Brat1, Brd1, Brd2,
Brd8, Brd8dc, Brdt, Brf1, Bsdc1, Btbd1, Btbd2, Btnl9, C130073F10Rik, C1qtnf3, C87414, C87499, C87977, Cactin, Calhm1, Camkv, Capn1, Cbx7, Cc2d1b, Ccar2, Ccdc174, Ccdc22, Ccdc25, Ccdc88a, Ccdc97,
Ccr9, Cd101, Cd244a, Cd34, Cd38, Cd3g, Cd93, Cdan1, Cdc34, Cdc34b, Cdh8, Cdip1, Cdipt, Cdpf1, Celsr3, Cep250, Ces4a, Cfap141, Cfap70, Cfi, Chd4, Cherp, Chmp1a, Chrdl1, Chst7,
Ciao3, Cimap1b, Ciz1, Cklf, Clba1, Clcn1, Clic5, Clip4, Cln3, Cmpk1, Cmtm1, Cnnm3, Cnot3, Cnpy1, Cntrob, Coasy, Col18a1, Commd4, Coq4, Coq8a, Coq8b, Cox19, Cox7a2l, Cpne5, Cpsf4,
Cptp, Cpxm2, Cracr2a, Crcp, Crocc, Crtc2, Crygs, Csnk2a2, Cstf2, Cstf2t, Ctbp1, Ctdsp1, Ctnnbl1, Cxcr5, Cxxc1, Cyhr1, Daglb, Dalrd3, Dcaf15, Dcp1b, Dcst2, Dcun1d4, Ddo, Ddx19a, Ddx19b,
Ddx39b, Ddx49, Ddx50, Dedd2, Depdc1a, Depdc5, Dgcr2, Dhps, Dhx16, Dhx36, Dhx37, Diaph1, Dio1, Dlc1, Dlg2, Dlg4, Dmd, Dmgdh, Dmpk, Dnajb12, Dnajb2, Dnal4, Dok7, Dpf2, Dpf3,
Drg2, Dtx3, Dvl1, Dvl2, Dyrk1b, E2f8, E4f1, Edaradd, Edc3, Eefsec, Ehmt2, Elac2, Entrep3, Ephb4, Epn1, Eps15l1, Erbb2, Erlec1, Ess2, Etv4, Evl, Exoc1, Exoc3, Fam120a, Fam149a,
Fam193a, Fam3a, Fam98c, Fastk, Fastkd1, Fastkd3, Fbln1, Fbrs, Fbxl12, Fbxl19, Fbxo31, Fbxo46, Fbxw4, Fbxw5, Fignl2, Fiz1, Fmc1, Foxo3, Fxr2, Fzr1, Gabrr1, Galntl5, Garre1, Gatd1, Gfer,
Gga1, Ggt5, Ghdc, Gigyf1, Glra4, Gpank1, Gpatch3, Gpr137, Gpr6, Grk6, Gtf2f1, Gtf3c5, Gtpbp3, Gtpbp6, H1f8, H3f3a, Hamp, Hamp2, Has3, Hdac3, Heatr5a, Hectd3, Hgs, Hhatl, Hinfp,
Hmg20b, Hnf4g, Hnrnpa1, Hnrnpul2, Homer3, Hpdl, Hps1, Hr, Hrh1, Hrh2, Ift140, Ighmbp2, Il18r1, Il1b, Il1rl1, Ing4, Ino80e, Inpp5k, Ints1, Ints11, Ints15, Ip6k1, Ipo4, Irf4, Irs4,
Isoc1, Isy1, Itga7, Jph1, Kank1, Kcnn1, Kctd2, Kdm4b, Khdrbs2, Klhdc3, Klhl29, Klhl3, Klk12, Klk13, Kmt2b, Krabd3, Krtap14, L3mbtl2, Lamtor5, Lemd2, Lgr6, Limch1, Lnp1, Loxl2, Lrg1,
Lrrc14, Lrrc41, Lrrc8e, Lrriq4, Lsm14b, Lsmem1, Lst1, Lta, Ltap1, Ltbp3, LTO1, Ly9, Lyg1, Lypla2, Lysmd1, Lztr1, Macf1, Maml1, Man1b1, Map2, Map2k2, Map2k5, Map2k7, Map3k11, Mark2,
Mast4, Mau2, Mbd1, Mbd6, Mcat, Mcm7, Mecp2, Med15, Med16, Med25, Med9, Meis3, Men1, Mepce, Mest, Mettl24, Mettl25b, Mgst2, Micall2, Mid1, Mief2, Mkx, Mlst8, Mlycd, Mmp24,
Mob2, Mogs, Mpst, Mrm2, Mrpl10, Mrpl43, Mrpl53, Mrps2, Mrps21, Mrps26, Ms4a12, Msrb3, Mta1, Mta3, Mtg2, Mthfsd, Mtmr14, Mtrr, Mvb12a, Mvp, Myadml2, Myo15a, Myo7b, Myo9b, Mypop,
Naa60, Nagpa, Nbea, Ncbp3, Nckap5l, Ndufb11, Ndufb11b, Nek10, Nelfa, Nelfb, Neurl4, Nexmif, Nfkbil1, Nfrkb, Nfyc, Nkx2-1, Nle1, Nmral1, Nmt2, Nnmt, Nol9, Nr1h4, Nr4a2, Nrde2, Nsun5,
Nubp2, Nudcd3, Nudt1, Nudt16l1, Numa1, Nup54, Nup62, Nup88, Odad1, Ogfod3, Olfml3, Oog1, Oog2, Oog3, Oog4, Or13g1, Or1s2, Or4d2, Or4d2b, Osbpl7, Otub1, Otud5, Oxld1, Pafah2, Paip2,
Pak4, Palld, Parg, Pcdh1, Pcgf1, Pcif1, Pde4d, Pde4dip, Pdrg1, Pdyn, Pef1, Pex14, Pgap1, Pgap3, Pgap6, Phaf1, Phax, Pheta1, Phkg1, Phrf1, Phyhipl, Pias4, Pigg, Pigq, Pih1d1,
Pik3c2b, Pisd, Plce1, Plcxd3, Plekho1, Plin5, Poldip3, Polg, Poll, Polm, Polr2k, Polrmt, Ppp1r37, Ppp3r1, Ppp5c, Ppp6r2, Pramel1, Pramel11, Pramel12, Pramel13, Pramel14, Pramel15, Pramel16, Pramel17, Pramel39-ps,
Pramel4, Pramel48, Pramel5, Pramel52-ps, Pramel55, Pramel6, Pramel7, Prcc, Prkce, Prn, Prnd, Proser2, Prpf31, Prr12, Prss16, Prss55, Pskh1, Psma3, Psmc4, Psme4, Psmf1, Ptcd1, Ptdss2, Pten, Ptpn21,
Ptpn23, Ptpn3, Ptprk, Pygo2, R3hcc1l, Rab11fip5, Rab40c, Rabl2, Rabl6, Rae1, Rai14, Raly, Ranbp10, Ranbp3, Rap1gap2, Rbck1, Rbm10, Rbm4b, Rbpms2, Rcan1, Retreg2, Retreg3, Rex2, Rexo1, Rexo4,
Rfng, Rfx1, Rfx2, Rfxank, Rgs4, Rmnd5b, Rnaset2a, Rnaset2b, Rnf167, Rnf214, Rnf220, Rnf25, Rnf41, Rnf44, Rnpepl1, Rpap1, Rpl30, Rpp25l, Rpusd1, Rpusd3, Rusc2, Ryr2, Sall1, Scaf1, Scamp4,
Scap, Scn5a, Scrg1, Scrib, Sdhaf1, Sds, Serinc3, Serpinb11, Setd5, Sf3a2, Sf3b4, Sfrp4, Sfxn4, Sgk3, Sh2b1, Sh3bp5l, Sharpin, Sirt4, Sirt6, Six5, Slc16a11, Slc27a5, Slc2a5, Slc35g3, Slc35h1,
Slc38a10, Slc38a2, Slc4a1, Slc66a1, Slc68a1, Slc8b1, Smarca5, Smarcd1, Smpd2, Smpd4, Smug1, Snapc4, Snapin, Snrpa, Sntg1, Snx17, Sos2, Spata13, Specc1l, Spint3, Spns1, Spout1, Srgap2, Ssh3, Stk16,
Stk25, Stmn3, Stn1, Strn4, Stx3, Sugp1, Supt5, Svopl, Syngr1, Syt5, Tab1, Tacc1, Tanc1, Tanc2, Tarbp2, Tas2r126, Tbc1d10a, Tbc1d10b, Tbc1d13, Tbc1d17, Tbc1d22a, Tbc1d8b, Tbc1d9b, Tcf4, Tdp2,
Telo2, Tepsin, Tex264, Tfap4, Tfcp2l1, Tfeb, Tgs1, Thap3, Thap4, Thap7, Tigd5, Timm29, Tjap1, Tmco6, Tmem101, Tmem11, Tmem115, Tmem120a, Tmem120b, Tmem161a, Tmem203, Tmem222, Tmem250, Tmem70, Tmem74bos,
Tmem94, Tmub2, Tnfaip6, Tnk1, Tnnt2, Tnrc18, Tollip, Tomm20l, Tomm70a, Tor1aip2, Tpm1, Tpra1, Tprn, Trh, Trim11, Trim13, Trim28, Trim41, Trim65, Trmt2a, Trmt44, Trnp1, Tsc22d4, Tssk6, Ttc9b,
Ttf1, Ttk, Tuba1a, Tubgcp2, Tubgcp6, Tut1, Twsg1, Txnl4b, Tyro3, U2af2, Ubald1, Ubap2l, Ube2e3, Ube2j2, Ube2l3, Ube2o, Ubl7, Ubox5, Ubtf, Ubxn6, Uck1, Ulk1, Ulk3, Unk, Unkl,
Upf1, Urgcp, Urm1, Use1, Usf2, Usp1, Usp19, Usp20, Usp21, Vcan, Vcl, Vipas39, Vps11, Vps13c, Vps4a, Vrk3, Vti1a, Wdr13, Wdr24, Wdr33, Wdr5, Wdr59, Wdr62, Wdr81, Wdr83,
Wfdc10, Whr1, Wipi2, Wsb2, Wwc1, Xab2, Xkr8, Xkrx, Xrcc1, Ydjc, Yipf3, Yju2, Zbtb3, Zbtb45, Zbtb48, Zc3h18, Zc3h3, Zc3h4, Zcchc10, Zdhhc6, Zdhhc8, Zer1, Zfp110, Zfp13, Zfp142,
Zfp174, Zfp212, Zfp213, Zfp316, Zfp346, Zfp369, Zfp384, Zfp408, Zfp414, Zfp423, Zfp444, Zfp446, Zfp524, Zfp526, Zfp534, Zfp574, Zfp579, Zfp646, Zfp653, Zfp687, Zfp688, Zfp691, Zfp746, Zfp760, Zfp764,
Zfp764l1, Zfp768, Zfp777, Zfp78, Zfp784, Zfp787, Zfp820, Zfp942, Zfp943, Zfp944, Zfp945, Zfp946, Zfp947, Zfp978, Zfp979, Zfp980, Zfp981, Zfp984, Zfp985, Zfp986, Zfp987, Zfp988, Zfp989, Zfp990, Zfp991,
Zfp992, Zfp993, Zfp994, Zfp995, Zfy1, Zfy2, Zfyve1, Zmpste24, Zmynd19, Znfx1, Znhit2, Zscan12, Zswim8

Transcription factor: Zfp282 (zinc finger protein 282)
